# clopidogrel pharmacodynamics pathway

Organism: Homo sapiens
Source: Rat Genome Database Pathway Ontology annotations
Evidence codes: EXP inferred from experiment

The pathway of clopidogrel-target interaction and of the biochemical or physiological responses to drug. The drug is an inhibitor of purinergic receptor P2RY12 a G-protein coupled receptor and chemoreceptor for adenosine diphosphate (ADP) receptor. Genetic variations can cause differences in the response of the organism to the drug.

Genes annotated directly: EXP from SMPDB (9):
CYP3A4 ABCB1 CYP3A5 P2RY12 CYP2C19 CYP2C9 CYP1A2 CYP2B6 PON1

Identifier: PW:0001467
Parent terms: is a clopidogrel drug pathway
